# miRNA transcription (GO:0061614)

Organism: Mus musculus
Source: miEAA, GO Annotations indirect mature

microRNAs (12):
mmu-miR-26a-5p mmu-miR-30e-5p mmu-miR-15a-5p mmu-miR-1949 mmu-miR-875-5p mmu-miR-136-5p mmu-miR-9-5p mmu-miR-669d-5p mmu-miR-223-3p mmu-miR-26b-5p mmu-miR-34b-5p mmu-miR-425-5p
